Organism: Homo sapiens
Source: Enrichr library Reactome 2022
Set type: genes taking part in a curated pathway
Resource: https://reactome.org/download-data

Genes (23):
MMGT1 NIPA2 ADD2 ANKH NIPAL4 NIPAL3 CTNS LRRC8A LRRC8D NIPAL2 LRRC8B BPNT1 NIPAL1 AZGP1 MAGT1 ADD1 MRS2 LRRC8E LRRC8C NIPA1 ADD3 SLC66A1 TUSC3

Gene list: Miscellaneous Transport And Binding Events R-HSA-5223345
